# PMC4694849-oncotarget-06-25520-s003.xlsx-RRS-H Case RRS-L Ctrl 159 Down-Gene

Organism: Homo sapiens
Source: Enrichr library Rummagene signatures
Set type: gene sets mined from supplementary tables of open-access papers
Resource: https://rummagene.com/

Labelled down (133):
- ACOT4 (acyl-CoA thioesterase 4)
- ADAM12 (ADAM metallopeptidase domain 12)
- AKR1C1 (aldo-keto reductase family 1 member C1)
- AKR1C2 (aldo-keto reductase family 1 member C2)
- AKR1C3 (aldo-keto reductase family 1 member C3)
- AKR1C4 (aldo-keto reductase family 1 member C4)
- ARHGAP31 (Rho GTPase activating protein 31)
- ARHGEF9 (Cdc42 guanine nucleotide exchange factor 9)
- B3GNT3 (UDP-GlcNAc:betaGal beta-1,3-N-acetylglucosaminyltransferase 3)
- BEGAIN (brain enriched guanylate kinase associated)
- BFSP1 (beaded filament structural protein 1)
- C4A (complement C4A (Chido/Rodgers blood group))
- C4B (complement C4B (Chido/Rodgers blood group))
- C4B_2 (complement component 4B (Chido/Rodgers blood group), copy 2)
- CACNA2D2 (calcium voltage-gated channel auxiliary subunit alpha2delta 2)
- CCR7 (C-C motif chemokine receptor 7)
- CDH6 (cadherin 6)
- CDX1 (caudal type homeobox 1)
- CDYL2 (chromodomain Y like 2)
- CFAP58 (cilia and flagella associated protein 58)
- CHSY3 (chondroitin sulfate synthase 3)
- CIB3 (calcium and integrin binding family member 3)
- CLEC4A (C-type lectin domain family 4 member A)
- COL24A1 (collagen type XXIV alpha 1 chain)
- COL27A1 (collagen type XXVII alpha 1 chain)
- CREB3L3 (cAMP responsive element binding protein 3 like 3)
- DHRS2 (dehydrogenase/reductase 2)
- DISP2 (dispatched RND transporter family member 2)
- DNAH10 (dynein axonemal heavy chain 10)
- DRD4 (dopamine receptor D4)
- DYSF (dysferlin)
- EFNA5 (ephrin A5)
- ELMO1 (engulfment and cell motility 1)
- EMILIN1 (elastin microfibril interfacer 1)
- F2R (coagulation factor II thrombin receptor)
- FCGBP (Fc gamma binding protein)
- FHOD3 (formin homology 2 domain containing 3)
- FLRT3 (fibronectin leucine rich transmembrane protein 3)
- GALR2 (galanin receptor 2)
- GAS7 (growth arrest specific 7)
- GDAP1 (ganglioside induced differentiation associated protein 1)
- GFI1 (growth factor independent 1 transcriptional repressor)
- GJA1 (gap junction protein alpha 1)
- GLIS1 (GLIS family zinc finger 1)
- GPR63 (G protein-coupled receptor 63)
- GREM1 (gremlin 1, DAN family BMP antagonist)
- HNMT (histamine N-methyltransferase)
- HS6ST3 (heparan sulfate 6-O-sulfotransferase 3)
- HSD17B7 (hydroxysteroid 17-beta dehydrogenase 7)
- HYLS1 (HYLS1 centriolar and ciliogenesis associated)
- IFITM10 (interferon induced transmembrane protein 10)
- IL7R (interleukin 7 receptor)
- KLB (klotho beta)
- KRT15 (keratin 15)
- KRT19 (keratin 19)
- LBX2 (ladybird homeobox 2)
- LCN12 (lipocalin 12)
- LSMEM2 (leucine rich single-pass membrane protein 2)
- LVRN (laeverin)
- MAGI3 (membrane associated guanylate kinase, WW and PDZ domain containing 3)
- MAGIX (MAGI family member, X-linked)
- MCRIP1 (MAPK regulated corepressor interacting protein 1)
- MEST (mesoderm specific transcript)
- MINAR1 (membrane integral NOTCH2 associated receptor 1)
- MMP13 (matrix metallopeptidase 13)
- MMP16 (matrix metallopeptidase 16)
- MYBPC3 (myosin binding protein C3)
- NEGR1 (neuronal growth regulator 1)
- NIBAN1 (niban apoptosis regulator 1)
- NMNAT2 (nicotinamide nucleotide adenylyltransferase 2)
- NOTCH4 (notch receptor 4)
- NPPA (natriuretic peptide A)
- NR1D2 (nuclear receptor subfamily 1 group D member 2)
- NRL (neural retina leucine zipper)
- NUDT10 (nudix hydrolase 10)
- NUDT11 (nudix hydrolase 11)
- OLFML2B (olfactomedin like 2B)
- OR10A2 (olfactory receptor family 10 subfamily A member 2)
- OR10A5 (olfactory receptor family 10 subfamily A member 5)
- P2RY6 (pyrimidinergic receptor P2Y6)
- PDZD2 (PDZ domain containing 2)
- PECAM1 (platelet and endothelial cell adhesion molecule 1)
- PER3 (period circadian regulator 3)
- PIPOX (pipecolic acid and sarcosine oxidase)
- PIWIL2 (piwi like RNA-mediated gene silencing 2)
- PLEKHS1 (pleckstrin homology domain containing S1)
- PLXDC2 (plexin domain containing 2)
- PNPLA5 (patatin like domain 5, triacylglycerol lipase)
- PRG4 (proteoglycan 4)
- PRRG2 (proline rich and Gla domain 2)
- PRSS56 (serine protease 56)
- PSTPIP2 (proline-serine-threonine phosphatase interacting protein 2)
- PTPRE (protein tyrosine phosphatase receptor type E)
- RAB40A (RAB40A, member RAS oncogene family)
- RAB40AL (RAB40A like)
- RAB40B (RAB40B, member RAS oncogene family)
- RFLNB (refilin B)
- RNF208 (ring finger protein 208)
- S100A2 (S100 calcium binding protein A2)
- S1PR3 (sphingosine-1-phosphate receptor 3)
- SCG3 (secretogranin III)
- SCN9A (sodium voltage-gated channel alpha subunit 9)
- SERTAD4 (SERTA domain containing 4)
- SEZ6 (seizure related 6 homolog)
- SHC4 (SHC adaptor protein 4)
- SLC12A8 (solute carrier family 12 member 8)
- SLC39A10 (solute carrier family 39 member 10)
- SPATA25 (spermatogenesis associated 25)
- SPHK2 (sphingosine kinase 2)
- SSC5D (scavenger receptor cysteine rich family member with 5 domains)
- ST8SIA4 (ST8 alpha-N-acetyl-neuraminide alpha-2,8-sialyltransferase 4)
- SYN1 (synapsin I)
- SYP (synaptophysin)
- SYT11 (synaptotagmin 11)
- TAF1 (TATA-box binding protein associated factor 1)
- TAF1L (TATA-box binding protein associated factor 1 like)
- TEX36 (testis expressed 36)
- TLL1 (tolloid like 1)
- TMEM151A (transmembrane protein 151A)
- TMTC2 (transmembrane O-mannosyltransferase targeting cadherins 2)
- TNFRSF11B (TNF receptor superfamily member 11b)
- TNFRSF8 (TNF receptor superfamily member 8)
- TNS1 (tensin 1)
- TOX (thymocyte selection associated high mobility group box)
- TRIM62 (tripartite motif containing 62)
- TSHZ2 (teashirt zinc finger homeobox 2)
- TSPYL1 (TSPY like 1)
- TSPYL6 (TSPY like 6)
- UBA7 (ubiquitin like modifier activating enzyme 7)
- ZFPM2 (zinc finger protein, FOG family member 2)
- ZGLP1 (zinc finger GATA like protein 1)
- ZNF366 (zinc finger protein 366)
- ZNF483 (zinc finger protein 483)

Study: PMC4694849
